Set: Rheumatoid Factor
Species: Homo sapiens
Database: Enrichr library PhenGenI Association 2021
Set type: genes mapped to variants associated with a trait
Resource: https://www.ncbi.nlm.nih.gov/gap/phegeni

Genes (9):
- HLA-DRB5 (major histocompatibility complex, class II, DR beta 5)
- SMTNL2 (smoothelin like 2)
- HLA-DRB9 (major histocompatibility complex, class II, DR beta 9 (pseudogene))
- LINC01020 (long independently transcribed non-coding RNA 1020)
- IRX1 (iroquois homeobox 1)
- HPRT1P2 (hypoxanthine phosphoribosyltransferase 1 pseudogene 2)
- RPL19P11 (ribosomal protein L19 pseudogene 11)
- CD200R1L (CD200 receptor 1 like)
- CD200R1 (CD200 receptor 1)
